microRNA set: PPARG
Species: Homo sapiens
Database: miEAA, TransmiR Transcription factors precursor

microRNAs (360):
hsa-mir-29c, hsa-mir-21, hsa-mir-6835, hsa-mir-1276, hsa-mir-3122, hsa-mir-4257, hsa-mir-2861, hsa-mir-4498, hsa-let-7b, hsa-mir-103a-2, hsa-mir-5091, hsa-mir-3666, hsa-mir-429, hsa-mir-6511b-1, hsa-let-7a-3, hsa-mir-3922, hsa-mir-34a, hsa-mir-3202-2, hsa-mir-559, hsa-mir-6799, hsa-mir-6504, hsa-mir-7-3, hsa-mir-6749, hsa-mir-6773, hsa-mir-8085,
hsa-mir-3126, hsa-mir-1178, hsa-mir-12122, hsa-mir-663b, hsa-mir-6782, hsa-mir-3660, hsa-mir-378h, hsa-mir-3919, hsa-mir-1284, hsa-mir-200a, hsa-mir-6815, hsa-mir-26a-2, hsa-mir-1244-1, hsa-mir-30e, hsa-mir-613, hsa-mir-6876, hsa-mir-3945, hsa-mir-33b, hsa-mir-7106, hsa-mir-5591, hsa-mir-3662, hsa-mir-6757, hsa-mir-4789, hsa-mir-7109, hsa-mir-5006,
hsa-mir-6870, hsa-mir-4260, hsa-mir-4796, hsa-mir-550a-1, hsa-mir-3924, hsa-mir-3155b, hsa-mir-4258, hsa-mir-4708, hsa-mir-142, hsa-mir-1908, hsa-mir-8059, hsa-mir-548bb, hsa-mir-4279, hsa-mir-6728, hsa-mir-4684, hsa-mir-3907, hsa-mir-3129, hsa-mir-3179-3, hsa-mir-4648, hsa-mir-548d-2, hsa-mir-4488, hsa-mir-22, hsa-mir-195, hsa-mir-4661, hsa-mir-4726,
hsa-mir-497, hsa-mir-5191, hsa-mir-4669, hsa-mir-12131, hsa-mir-3180-3, hsa-mir-122, hsa-mir-4523, hsa-mir-612, hsa-mir-3944, hsa-mir-6730, hsa-mir-615, hsa-mir-634, hsa-mir-338, hsa-mir-30c-1, hsa-mir-375, hsa-mir-620, hsa-mir-100, hsa-mir-4740, hsa-mir-4433a, hsa-mir-3680-1, hsa-mir-6797, hsa-mir-3668, hsa-mir-6750, hsa-mir-218-2, hsa-mir-3180-4,
hsa-mir-6076, hsa-mir-8079, hsa-mir-3960, hsa-mir-641, hsa-mir-550b-1, hsa-mir-8086, hsa-mir-554, hsa-mir-6776, hsa-mir-4763, hsa-let-7a-2, hsa-mir-887, hsa-mir-6754, hsa-mir-149, hsa-mir-3163, hsa-mir-4746, hsa-mir-5009, hsa-mir-555, hsa-mir-623, hsa-mir-621, hsa-mir-6775, hsa-mir-1231, hsa-mir-936, hsa-mir-933, hsa-mir-6726, hsa-mir-3690-1,
hsa-mir-6717, hsa-mir-4779, hsa-mir-548p, hsa-mir-7844, hsa-mir-616, hsa-mir-125b-2, hsa-mir-4706, hsa-mir-6883, hsa-mir-591, hsa-mir-125b-1, hsa-mir-4734, hsa-mir-4521, hsa-mir-627, hsa-mir-196b, hsa-mir-6715a, hsa-mir-6732, hsa-mir-4518, hsa-mir-6735, hsa-mir-7854, hsa-mir-4761, hsa-mir-8087, hsa-mir-1302-5, hsa-mir-6860, hsa-mir-3175, hsa-mir-4534,
hsa-let-7g, hsa-mir-7150, hsa-mir-6887, hsa-mir-1180, hsa-mir-6079, hsa-mir-378a, hsa-mir-6772, hsa-mir-5687, hsa-mir-301a, hsa-mir-4435-2, hsa-mir-1976, hsa-mir-4506, hsa-mir-548as, hsa-mir-3180-2, hsa-mir-639, hsa-mir-7973-2, hsa-mir-6881, hsa-mir-3142, hsa-mir-4451, hsa-mir-101-2, hsa-mir-139, hsa-mir-644a, hsa-mir-454, hsa-mir-548q, hsa-mir-5193,
hsa-mir-3145, hsa-mir-6831, hsa-mir-3196, hsa-mir-657, hsa-mir-663a, hsa-mir-4642, hsa-mir-4485, hsa-let-7c, hsa-let-7i, hsa-mir-5187, hsa-mir-582, hsa-mir-30c-2, hsa-mir-6779, hsa-mir-6840, hsa-mir-7850, hsa-mir-150, hsa-mir-5010, hsa-mir-107, hsa-mir-6821, hsa-mir-625, hsa-mir-1469, hsa-mir-450b, hsa-mir-6774, hsa-mir-4650-1, hsa-mir-1843,
hsa-mir-3128, hsa-mir-6780a, hsa-mir-449c, hsa-mir-4504, hsa-mir-450a-1, hsa-mir-1249, hsa-mir-4667, hsa-mir-3605, hsa-mir-568, hsa-mir-6125, hsa-mir-2276, hsa-mir-8089, hsa-mir-761, hsa-mir-3614, hsa-mir-4680, hsa-mir-3179-1, hsa-mir-4450, hsa-mir-6745, hsa-mir-4638, hsa-mir-4422, hsa-mir-877, hsa-mir-6073, hsa-mir-4999, hsa-mir-661, hsa-mir-10396a,
hsa-mir-10526, hsa-mir-4448, hsa-mir-4515, hsa-mir-28, hsa-mir-4640, hsa-mir-3680-2, hsa-mir-5692b, hsa-mir-449b, hsa-mir-3198-2, hsa-mir-6747, hsa-mir-4756, hsa-mir-30b, hsa-mir-4320, hsa-mir-3649, hsa-mir-4277, hsa-mir-3613, hsa-mir-365a, hsa-mir-9986, hsa-mir-6513, hsa-mir-6778, hsa-mir-211, hsa-mir-4486, hsa-mir-4802, hsa-mir-6829, hsa-mir-614,
hsa-mir-6822, hsa-mir-30d, hsa-mir-642a, hsa-mir-4452, hsa-mir-6820, hsa-mir-190a, hsa-mir-759, hsa-mir-4753, hsa-mir-7705, hsa-mir-6853, hsa-mir-3138, hsa-mir-6877, hsa-mir-5002, hsa-mir-6843, hsa-mir-4263, hsa-mir-3179-2, hsa-mir-548s, hsa-mir-1260b, hsa-mir-6089-2, hsa-mir-4433b, hsa-mir-4662a, hsa-mir-3173, hsa-mir-6511a-1, hsa-mir-4803, hsa-mir-549a,
hsa-mir-6893, hsa-mir-4722, hsa-mir-29b-2, hsa-mir-1183, hsa-mir-4256, hsa-mir-6827, hsa-mir-215, hsa-mir-4776-1, hsa-mir-194-1, hsa-mir-10393, hsa-mir-3180-1, hsa-mir-4633, hsa-mir-4517, hsa-mir-5094, hsa-mir-7856, hsa-mir-99a, hsa-mir-145, hsa-mir-5689, hsa-mir-3659, hsa-mir-9898, hsa-mir-12136, hsa-mir-450a-2, hsa-mir-4438, hsa-mir-449a, hsa-mir-185,
hsa-mir-5697, hsa-mir-1225, hsa-mir-4674, hsa-mir-3648-2, hsa-mir-5584, hsa-mir-423, hsa-mir-3972, hsa-mir-601, hsa-mir-5093, hsa-mir-1278, hsa-mir-4663, hsa-mir-1304, hsa-mir-3183, hsa-mir-4727, hsa-mir-4444-1, hsa-mir-2355, hsa-mir-619, hsa-mir-7978, hsa-mir-874, hsa-mir-5087, hsa-mir-3180-5, hsa-mir-4729, hsa-mir-4635, hsa-mir-3714, hsa-mir-542,
hsa-mir-6770-1, hsa-mir-6756, hsa-mir-6770-3, hsa-mir-1236, hsa-mir-200b, hsa-mir-3619, hsa-mir-648, hsa-mir-6529, hsa-mir-1250, hsa-mir-3927, hsa-mir-3193, hsa-mir-4310, hsa-mir-618, hsa-mir-4698, hsa-mir-6836, hsa-mir-8073, hsa-mir-600, hsa-mir-9902-1, hsa-mir-1229, hsa-mir-6089-1, hsa-mir-1255b-2, hsa-mir-6769a, hsa-mir-4673, hsa-mir-504, hsa-mir-6848,
hsa-mir-3160-1, hsa-mir-3133, hsa-mir-5089, hsa-mir-548j, hsa-mir-5702, hsa-mir-2110, hsa-mir-1303, hsa-mir-6738, hsa-mir-6777, hsa-mir-4435-1
